# ZFYVE21

Organism: Homo sapiens
Source: miEAA, miRTarBase mature

microRNAs (35):
hsa-let-7a-2-3p hsa-let-7g-3p hsa-miR-106a-5p hsa-miR-106b-5p hsa-miR-1236-5p hsa-miR-1279 hsa-miR-142-5p hsa-miR-17-5p hsa-miR-20a-5p hsa-miR-20b-5p hsa-miR-25-3p hsa-miR-28-3p hsa-miR-3174 hsa-miR-32-5p hsa-miR-3609 hsa-miR-363-3p hsa-miR-367-3p hsa-miR-4325 hsa-miR-4765 hsa-miR-4796-3p hsa-miR-484 hsa-miR-519d-3p hsa-miR-526b-3p hsa-miR-548ah-5p hsa-miR-548av-5p
hsa-miR-548k hsa-miR-548n hsa-miR-5590-3p hsa-miR-577 hsa-miR-7703 hsa-miR-8054 hsa-miR-921 hsa-miR-92a-3p hsa-miR-92b-3p hsa-miR-93-5p
